Disease: Treacher Collins syndrome 4
Species: Homo sapiens
Database: Rat Genome Database disease ontology annotations
Description: A Treacher Collins syndrome that is characterized by craniofacial dysmorphisms including downslanting palpebral fissures, malar and mandibular hypoplasia, and microtia and that has material basis in heterozygous mutation in the POLR1B gene on chromosome 2q14.
Identifier: DOID:0080792
Synonyms: POLR1B-RELATED CONDITION; TCS4
Parent terms: is a Treacher Collins syndrome
Evidence codes: IAGP association of genotype and phenotype

Genes annotated directly (1):
- POLR1B (RNA polymerase I subunit B): IAGP from ClinVar; IAGP from OMIM; IAGP from ClinVar PMID:25741868
